Organism: Drosophila melanogaster
Source: FlyEnrichr library GO Biological Process GeneRIF
Set type: genes linked to the term through PubMed papers that mention both

Genes (17):
pHCl-1, Gyc76C, Syn, Cirl, wnd, Dop1R2, Octalpha2R, Burs, CrebB, htt, rut, sog, for, dnc, Pka-C1, chico, hang

Set: cyclic nucleotide biosynthetic process (GO:0009190)
